Organism: Homo sapiens
Source: miEAA, NPInter mature

microRNAs (1):
hsa-miR-93-3p

microRNA set: RP11-317J10.2
